# negative T cell selection

Organism: Mus musculus
Source: Gene Ontology annotations
Aspect: biological process
Evidence codes: IMP mutant phenotype

The process of elimination of immature T cells which react strongly with self-antigens.

Genes annotated directly (1):
- Themis (thymocyte selection associated): involved in, IMP PMID:19597498; IMP PMID:19597499

Further genes annotated to more specific terms (14):
Aire, Ccr7, Dock2, Mink1, Cd74, Atg5, Gli3, Spn, Fas, Ptprc, Cd28, Shh, Zap70, Cd3e

Identifier: GO:0043383
Synonyms: negative T lymphocyte selection; negative T-cell selection; negative T-lymphocyte selection
Parent terms: is a T cell selection
Child terms with annotated genes: negative thymic T cell selection (14)
